Disease: autosomal recessive spinocerebellar ataxia 7
Species: Homo sapiens
Database: GenCC gene-disease validity submissions
Identifier: MONDO:0012235

Genes (1):
- TPP1 (tripeptidyl peptidase 1): supportive (autosomal recessive, Orphanet) PMID:23418007; strong (autosomal recessive, PanelApp Australia) PMID:9295267 PMID:18684116
